Organism: Homo sapiens
Source: ChEA3 tissue library, brain
Content: genes co-expressed with the factor in samples of this tissue

Co-expressed genes (300):
ZIC2, RSPO3, TPBG, RDH10, ZIC1, WNT2B, ZIC4, EGFL6, LPAR4, CBLN1, CNTNAP2, RSPO1, MSX1, MEST, MAF, RPL7P54, ZNF521, ID1, LMX1A, RPL15, FGF23, CLDN1, RPS14, COL4A6, RPL31P35,
OTX2, COLEC12, RCN2, RP4-612B18.3, AXIN2, RP11-4M23.7, GALNT12, OTX1, LRRC77P, RPS10P14, COL4A5, WLS, GDPGP1, RPE65, ATP6V1C2, TSPAN6, AC009961.2, RPS11, TPT1, SLITRK6, LRRC69, CTBS, CNNM2, BAMBI, WNT10B,
SPTSSA, GLIS3, TMEM47, MAPK1IP1L, GAS1, BTBD9, MID1, C3orf80, RPL7P13, WNT8B, RPL31P59, EPHA7, RP11-389O22.5, ZFHX4, MORF4L1, C11orf52, APCDD1, ID2, CRYZ, CADM1, SINHCAFP3, GNG11, SNX22, RP11-124G5.1, ZNF121,
MMRN1, TMED4, RPL21P23, FTLP2, PRR27, MS4A6A, SDC2, TNNT1, TGFBR1, RPSA2, OCLN, CNN3, NTF4, FTLP8, CTD-2186M15.1, IAH1, TMEM64, TRPM3, RP11-227H15.7, PARD6B, CPNE8, RPS3AP26, ENAH, FTLP4, C1orf56,
SAR1A, TOB1, RP4-591B8.2, AC024592.12, PAQR7, FZD3, ZNF709, RPSAP48, CTD-2014B16.2, KCNJ15, PEX2, RPLP1, AC007969.5, RPL12P32, ERLIN2, OSTC, CCNG1, RP11-229M1.2, EIF3E, TCEAL8, TCTN2, RP6-24A23.6, EIF4E, CITED2, CREB3L2,
CAPZA1, LHX9, ATP11C, SLC7A8, DPY19L1, LRATD2, RPL21P43, SMIM30, RP11-464D20.2, RBM47, SLC19A1, RPL23AP32, CDON, STMP1, RP11-941H19.2, AC092570.3, TNNI3, RPL7, SERINC5, RPL34, TGIF1, CTB-96E2.2, GDF7, AKAP3, PGRMC1,
PTBP2, HSP90AA1, ST6GALNAC3, PDE3A, MIDEAS, NEUROD1, SEPTIN2, SAXO6, SLC71A1, ATAD3C, SRSF6, WTAP, WEE1, OR52Z1, ZNF302, RP4-604A21.1, DLK1, SET, LPP, ARF6, MORF4L2, SPARC, ZIC3, STRN3, H3-3B,
RPL12P8, FRG2, SDK2, COMMD6, GCNT1, TMEM65, TRA2A, SMARCA1, GSTP1, RBIS, EEF1A1, AJUBA, ASCL1, CSRP2, SRP9, RPL17P50, SNTB1, TTC8, RPL17P1, PAICS, A1BG, GUCY2F, RPS3A, EEF1GP8, RP11-730A19.7,
TMEM41B, RAD52, SP100, RPS3AP49, KCNJ3, RP11-347C18.1, HBP1, RPL7P32, RP11-320P11.1, RP11-38O14.6, SGPL1, BARHL2, CSNK1A1, MRPL42, SUMO2, TRIM59, CTC-359D24.3, CXCR4, RPS6KA6, EMC2, VWA5B1, EEF1GP4, RPL17P11, GCHFR, AC093698.1,
INSIG2, BMP2, UBE2W, TMEM170A, SLC2A10, JKAMP, RP11-824M15.3, SELENOK, OR2V2, FAM117B, SOX9, SLC5A3, CASP2, MFAP2, FAM76A, RP11-383G10.3, RPL5P8, HSP90AB1, OSBPL9, NOG, BZW1, NEDD1, SMIM15, MAGT1, RAD21,
COLGALT1, TOR1AIP2, RPL7P15, SMIM1, CXADR, FEZF1, SSR4, LCTL, TMEM263, CHP1, RPS15A, SLC16A2, ZNF433, MARVELD2, RP2, TUBGCP4, DRC11L, SFT2D1, CNOT9, XPO1, CHMP4C, MIER1, GNAI3, CHURC1-FNTB, REST,
ARPC5, TTC28, RP11-1396O13.2, TFAP2C, MLF1, RNF217, SIK1, HNRNPH1, PPIC, RP11-591L14.1, RPL18P13, TAB2, TNPO1, MED28, RAB33B, TUSC3, ORAI3, ARID2, MINPP1, SLC26A2, RPS11P1, TNFRSF11A, SINHCAF, PSMA4, CTC-559E9.2

Transcription factor: ZIC5 (Zic family zinc finger 5)
